# occipital pole, left, superior aspect

Organism: Homo sapiens
Source: Harmonizome dataset Allen Brain Atlas Adult Human Brain Tissue Gene Expression Profiles
Set type: tissue
Association: gene-tissue associations by differential expression of gene across tissues
Measurement: gene expression by microarray

High expression (1639):
CCDC178, ATP5MC2, SLC15A3, DPEP2, LCLAT1, UNG, COXFA4L3, TSPO2, EMILIN3, PRH2, RRM2, SEL1L2, OGT, CHLSN, PSMB11, PIN4, NCKIPSD, HELB, CENPBD1P, RTN4IP1, MIX23, LAGE3, ASPDH, IL36B, SPINK9,
ETV4, BTNL10P, UQCC4, GOLGA6L1, FBL, MDGA2, VIPR2, LOC646548, MRPL16, VWDE, MYO15A, HIVEP2, MAP3K13, EDDM3A, PDE4A, PPIH, HYMAI, POTEF, HPSE, LITATS1, OR4C12, TEX47, OR10Q1, MAGOH, EFNA5,
FBLN7, EIF4E1B, TRIAP1, XIST, CCL1, PKD2L2, NR2E3, ETV5, PUDP, LYSMD4, MRPL33, TMEM127, LOC283788, LINC00847, PHAX, STAG3L4, TNNT3, ASPM, EDNRA, EFCAB3, ECSIT, DHRS11, SLC25A32, MAT2B, LSM1,
ARG2, SLC29A1, GSAP, AVPI1, TSFM, SPTSSB, SLC25A37, CD177, U2AF1L4, MIR31HG, AFAP1-AS1, NLRP2, MAEL, STAMBPL1, NIBAN3, NME7, CCL25, SAT2, ACSBG2, GOLGA2P10, PDXK, CHGA, HELZ, KCNAB3, ZNF436-AS1,
SLC16A7, SCN5A, PAX8-AS1, WNT16, MTFP1, CLIC2, ENTPD4, DDHD2, ALPI, C17orf100, PSMG3, ARL4D, RMC1, NOP2, BEAN1, PER2, ENTREP2, KIAA1217, SLITRK4, LINC00923, LAG3, HRC, PNMA3, RHBDL3, TMEM185A,
PDS5B, LOC100133150, OSBP2, SLU7, SLC25A25, P2RX6, TPTE2P6, DOK2, IGFL2, PLXDC1, ATP8B1, SNCB, CCDC149, F8A1, SUMO1, JMY, IGFBP2, ENDOV, EEPD1, NECAB3, CDC42EP3, FCRLB, NKAPL, WDR46, PIGB,
PET100, PPL, REX1BD, SERP2, PCGF1, SLCO4A1, SPIC, PRSS16, STAC2, HDDC3, CLUL1, DHRS4L2, C12orf57, FHIP2A, GDPD1, OTUD3, HFE, ARL3, CFHR4, OXCT2, RB1CC1, PRRT3, IMPG1, SLC39A14, IFT57,
SPAG7, LOC730098, EIF2S3, TBX15, ARVP6125, CTNNAL1, ITGB3, DPT, HMCES, CRHR2, SMIM8, OR4K1, ZGLP1, PTGR3, MOGAT1, SERTAD4, LOC728637, RPL31P11, POLR2E, L3MBTL3, PSMB3, RCN3, CIBAR1, SLC45A4, ELFN1,
ARHGEF11, RPL31, KIF15, DPAGT1, TSLIG1, DPP4, LOC440895, EFCAB7, TDRD1, MAIP1, ZBTB4, TMEM14A, COXFA4, BMP8B, RANBP1, SF3A3, GSK3B, CT55, PIP4K2C, LOC728470, LOC100128108, LOC100126784, SRL, BMAL1, PUS1,
MOAP1, ATP5MC1, TAF1D, IRAG1-AS1, ATP2B2, MRPL39, GBP7, SMS, LOC151174, LOC731157, SLC25A12, POU6F2, CSK, HDAC4, CAMTA1, VWA2, TMEM207, CAMK2G, RUSC2, DPY19L2P4, HECA, SNX8, SERF1A, OR4N3P, DPY19L2,
PLAGL1, NOXO1, EIF4A2, CFAP410, HESX1, MACROD1, FRG1, NAALAD2, BHLHE40, SBNO2, YOD1, UBE3B, GOLGA7B, SURF1, PELI3, PIK3R4, SLC38A11, ATP6V1F, THYN1, LYPLA2, ATP5PF, PXYLP1, BMP8A, GOLGA6L9, NUDCD3,
ZNF74, IL7R, PNMA6A, SP8, ZSCAN12, MTHFR, LYPLA2P1, P2RX6P, UROD, MRPL9, SPAG5, NCOA3, EIF4ENIF1, LOC728819, EXOSC5, JDP2, SIRT4, CNST, ALKBH3, UGCG, TDP2, BCL3, AREG, TRAM2, TNNI3K,
STX19, AUNIP, PARP2, LDHC, PRMT7, HIKESHI, PRPF19, ATP5MJ, CNTNAP5, DEPDC5, EPHB4, BID, SDF2, TIAM2, IDE, ZYX, ANKS3, UTP15, OPRD1, VCX2, LGMN, GLS2, SGCG, TOMM22, CD93,
DPPA5, RNF41, CEMIP, ZBTB21, DYNC2I1, CDK10, KIAA0408, DLG5, LMOD3, ZFAT, CRELD1, LOC729164, STK36, MCRS1, TIMM13, FGF18, TICAM1, UNC5CL, N4BP3, NDUFA8, BOD1L1, LSM10, ABCF2, LINC00552, FBXO33,
GPR174, LOC200726, IGFL4, FOXRED1, BIN3, NEGR1, FAM3C, PTTG3P, TRIM54, AKR1E2, VSTM2A, PTTG2, FBXO16, LINC01001, FOXK1, SEC61G, SMIM13, LOC653602, CNTN5, MATN4, MALL, IAH1, NUF2, NIPAL2, NUDT9P1,
LSM11, NUDT9, TUBGCP5, CHAF1A, MCF2L-AS1, SLC25A4, NDUFAF5, SLC4A1AP, PRMT9, POLDIP2, MYL3, MED21, SSR2, SPDYA, DORIP1, CYFIP1, IFT43, FAM151A, SULT2B1, HK1, PPIE, SLC24A4, TRMT61B, TAF5, SLC25A5-AS1,
LRRC20, SNRPD1, SORL1, HEMK1, POP7, TNNC2, EGLN2, TBX1, GLYATL1P4, PTTG1, CCDC51, FAM216A, GOLGA6L5P, TMEM268, AMMECR1, COASY, LEKR1, C19orf47, TARP, NIF3L1, GTF3C3, RABGGTA, FLJ38668, PTGIS, TMEM215,
ZNF124, MAN1C1, RAD52, IQCF2, VTA1, LUZP1, FIZ1, ALOX12P2, GEMIN6, CRTAC1, RCVRN, COMMD1, GLB1L3, COX7A1, UTP3, CSMD2, MTA1, PDIK1L, ATP6V1B1, PTCHD4, DQX1, NT5M, ACAD8, FBXL15, TPTE2P3,
PPA2, PDLIM1, CTSA, EFNA3, TRMT10C, SEMA7A, POP5, WDR74, TBCC, DEPDC1B, AHSA1, ZBTB17, MIS18BP1, CSRNP1, NEDD9, ANKRD46, MOB2, H2AZ1, SNX21, TSPAN13, EIF4E, CA3, RHOV, ITGA11, SOSTDC1,
HAPLN4, RTKN2, CCR3, TOMM7, RNF208, ST3GAL6, PKDCC, GABRA1, TASP1, MKRN1, ANAPC4, RAD51C, TIMM8A, UBQLN4, MGST3, TOMM5, KRTDAP, RNF113A, FAM234B, AFG1L, RSPH3, TRPC3, FRMD4A, FAM209B, MAP4K2,
C15orf61, TMLHE, LINC01102, PAQR3, GPR161, CDH16, COPS8, PPM1A, VPS4A, WDR4, IFFO1, FMNL1, AFAP1L1, DCTN1-AS1, FES, BRWD1, FASTKD5, LRRK2, RTN2, PRINS, MRPS7, SRPK1, ZNF697, KCNA2, CIDECP1,
RABIF, ANKRD62, DCLRE1A, ACTR6, SMIM12, PSMC1P9, RGPD1, RGS7, SOHLH2, CEP152, GABARAPL1, CD163L1, RAB11FIP3, CFAP36, SOST, WNK3, STIP1, LOC90784, SEZ6L2, LIN28B, PLAU, PPP1R15A, ORC4, CD276, KNG1,
RAI1, MYO19, HCN1, PDIA6, DUX4L3, ASNS, UBE2T, NCBP2AS2, RIMS2, TCEAL6, POLR1C, MYLK4, GLS, AP1AR, IL6R, CYB5D1, SKIDA1, ITGB3BP, PLEKHA5, SNRNP25, LOC642661, SAXO2, OXGR1, DHX36, IQCE,
CHI3L2, IFT38, PPP2R1A, PREP, SCN1B, ENTR1P2, TRERF1, GRHL2, MTIF2, TRMT1, FGF12, H4C16, UBL7, GTF3A, ENDOG, DSCAM, ASPNAT, CYTH2, ARHGAP10, BMS1, SLC38A2, CLTC, ANGPTL8, XBP1, RNF6,
FLVCR1-DT, ING1, TFCP2, SNRPD2P1, EXOG, SNUPN, FAXC, SCG5, SUMO1P1, RIPPLY2, ANKH, COPS6, TRAPPC2B, SESN2, NAA20, STAT4, GPA33, PER1, GPR63, MRPL36, SEMA3E, SCN10A, SKIC8, MIR600HG, SLC25A5,
WEE2-AS1, ATP5PD, PTGS1, DLGAP2, PFAS, PWARSN, ATXN7L3B, VCX, KCNT1, NOP10, PITRM1, AGK, SIAH2, CFAP20, RELL2, OR52N4, NEURL3, VSTM1, KLHDC2, TAFA2, KHDRBS3, GARIN5A, RAB11FIP5, EYA4, CIAO3,
WDR70, GOT1L1, MDH1, DYNC2H1, RETREG2, OSBPL3, EXTL2, STX8, TTI1, OR1L4, CCNI, KCNIP2, LRRN3, ARF5, BTBD8, LIPJ, NDRG3, PSMG1, SYBU, ABCC5, ASB15, CD99L2, SCAI, ADPRHL1, MARCHF2,
RACGAP1, ARMC6, NPVF, ALX3, FSD1, KNSTRN, MED9, VMA22, RAD54L, CHRND, LY6K, MRPS23, PRDM7, BARD1, MOSPD1, GOT1, TMEM74B, NFYC, KLHDC9, ATP5MG, MIAT, ANTXR2, HECW1, DCBLD2, SPAG16,
RPL38, NDUFAF1, C8orf76, MRPS30, TMEM81, GLRX2, ROCK2, MBL1P, TOP1, ASB13, MARCHF11, CHCHD7, BCAM, GPR21, IER5, FETUB, DDX28, FAM90A12, GOLGA2P7, GMPPB, DNAH1, WNT2B, ZNFX1, LOC256374, ICA1,
FBXO32, PGS1, KAT2A, NDUFB2, PGK1, NDUFB9, ARK2N, B3GAT3, CUX2, RABEPK, B4GALT3, PDC, RGS6, TUBG1, PGBD4, LYSMD2, PCDH7, FAM78B, MTLN, VCL, SNF8, FAM209A, OXNAD1, B9D2, UQCRH,
SOHLH1, LINC01116, TDO2, IFT172, ARC, FDX1, LRRC4, GJD2, ARPC1A, CITED2, KLHL18, MTUS2, SLC17A3, PNMA5, KIF5A, SERTAD1, GLYATL2, HAS3, STS, CHFR, METTL2B, LSM5, BMS1P12, UTP14A, ADAM21,
RAD18, RETREG3, KCNJ6, PCSK1, CYP21A2, SNRPN, SENP3, SRSF9, RAB5IF, FAP, ANKRD34C, MRPL32, TSPYL1, ADO, HIF1AN, MBLAC1, TCF15, ZNF774, LINC01011, OCIAD2, LINC01521, IFT46, ANKRD34A, RSKR, YPEL3,
ANKRD31, NDUFA12, PDSS2, IER2, NR2C2AP, DNTTIP1, ECM1, ASNSD1, EIF1B, ELOC, STRBP, DPY19L2P2, GRB2, FBXO9, METTL21A, MYH7B, PLXND1, ASAP1-IT1, ADORA1, CD3G, LOC254028, NXNL2, SNX11, MAP3K8, SYCE1,
ANKRD7, DDX50, MRPL54, ARHGEF18, C17orf75, CEP43, PPIL2, LOC100128775, TCTN2, GNB5, PCNT, NOSIP, SLC25A19, SLX9P1, CSNK1E, ZSCAN29, PXDNL, RNF38, FEM1A, ANKRD26, KREMEN1, PDIA5, ARHGEF12, ARL4C, UBA5,
CNEP1R1, PPRC1, RUNX2, ADAM17, WFDC2, STK38L, AIFM3, COMMD5, COX5B, DNAJB14, MAFB, MPP1, ARL6IP4, VIL1, NUDT15, FAM95B1, GPR61, CDIPTOSP, RORB, UNC119, CDH26, LOC401357, PLEKHM2, THG1L, INPP5E,
PRPS2, BBS7, EGR2, LMAN2, KIF9, KBTBD2, CTXN2, BTF3L4, TESK1, DZANK1, GLCCI1, MANSC1, THY1, CTTN, MOK, SCN1A, DEF8, LNP1, RRP1, CCDC40, GSTT1, OSBPL6, PSMG4, SCRT1, CDO1,
USE1, VPS25, NSMCE2, CMYA5, PLAUR, CLCA1, TAF8, MLF2, LOC730234, PSMA5, TAS2R10, PLXNA4, PRKDC, LTV1, USP13, COPS3, EGR1, DNASE1L1, MLLT11, MRPS35, STK4, GID8, DPM1, SETD1B, GPR137,
BICDL2, ABRACL, CNNM1, XRRA1, RTN1, ACTR1B, MAGEF1, OR2A5, COA3, CRYGD, RILP, FOXD2, BRINP1, SRPRB, ROR2, KCNMB3, UNC13B, GREB1, SERGEF, PLA2G4A, FLJ32790, HTR1F, SUPT4H1, TRMU, OCEL1,
DLG3, SLC4A9, R3HDM2, COMMD8, FOSB, RUBCN, ADAM23, DPP8, KY, MANBAL, IMP3, MYO16, UQCRHL, CHD5, PLEKHA6, RNF19A, PNKD, SIK2, PPP1R12C, RRS1, TLE4, FAM25A, LILRB1, AOC2, CUL9,
GRIP1, OTUB1, ADCY1, SYP, ZBTB16, RANBP2, ORC2, ZNF214, ATG10, ACTR3C, NEURL4, MTX2, COPS7A, SAXO6, ELAVL4, MRGBP, TMEM11, HAX1, NAP1L2, GSDME, LINC00999, TIMM23, CMKLR1, CTAGE15, SS18L2,
KBTBD4, TUBA4B, KRTAP26-1, GAA, WDPCP, TPST2, ZNF25, LRRC28, TUBGCP3, ETV6, LOC643923, SDR16C5, CASC15, AEBP2, VPS37C, OR1N2, GLYCTK, UTP4, VSTM5, NR1D2, ALKBH5, PCBP1, PSMD14, BCL7B, MCF2L2,
LOC407835, MYL2, POLR3H, ATP5MK, SSX2IP, RND1, TENM2, FGF13, EMC4, HMGB4, SLC4A7, VPS26C, ABCB8, ZSCAN31, ETHE1, PPP3CC, DDT, RXRB, FMN1, THSD7A, JPX, TWNK, TPMT, KLHL42, LOC613038,
NDUFS8, FNDC4, ITPA, PLEKHJ1, MRPL27, LINC00515, DIP2C, LY6D, SLC6A17, EIF3K, SH3RF2, RABL2B, SPIN2B, TIMM22, AKT3, CWC27, MED22, PASK, HCLS1, KSR2, ATP2B3, MRTFA, CRYGA, SYCP2, CACNA1D,
SIX4, PRADC1, CAB39L, SLC35A1, AFF1, RASA3, COPZ1, LYPD5, NCOR2, KCNC3, AARSD1, STOX2, SOX30, SDHB, CIDEC, TRHDE, NT5C3B, ZNF354A, CCDC34, RANGRF, TANC2, EIF3I, LRRC4C, DGUOK, PCDHB8,
OR4F21, MED20, SLC25A5P1, ARL2, RBMX2, IFNE, FMN2, LAMA3, ACOT4, NME2P1, PIM3, KDM4A, DSN1, SAMD13, TTC39C, LIF, CARD9, HRH2, RMDN2, CSRNP2, MRPL38, VCX3A, OSTN, DDX41, DIRAS1,
MEIG1, NIM1K, HSPA12A, MRPL34, SCRN3, TUB, TSPYL5, RPAP1, NDUFS5, SRF, CX3CL1, POLR2K, FTH1P14, GDAP1L1, AIM2, DCLK1, RELB, LOC154761, CICP22, LOC375196, EHD3, PHKG2, LSM12, ENPP5, PRMT8,
ATG16L2, CUEDC2, SEPHS1P4, PTPN5, COL26A1, DNAJC21, TRIM37, KIAA0232, DMAP1, ZBTB34, ARHGEF7, INTS4P2, HAMP, CDC42SE1, HCRTR2, POLD3, FUZ, KCNAB2, BUB1B, MBD1, METTL1, HMGB2, SFRP5, CYP2W1, DNAI7,
FAM217B, SLC5A6, CORO7, ALOXE3, CRLS1, CTAGE4, COX4I1, GET3, GPR108, PRSS30P, NUDC, DEF6, UGT2B28, C1QTNF7, RUVBL2, CCDC146, UGT2A1, ULBP2, DOK5, RPP21, ZHX1, RDH13, ZBTB1, MYT1L, C1RL,
LINC01347, MALSU1, DALRD3, MTREX, CDKL1, ZFYVE9, LRATD1, CLEC16A, ARL9, ODAD3, PTCD1, FLRT3, SPAG6, OR2T4, P4HTM, CTNNBL1, LOC100131564, DDX1, EPHA3, AVPR1A, NR3C2, TCOF1, ACER2, THOC3, GCC2,
MAD2L1, KIAA1671, POU6F1, AURKAIP1, TERF2, OR2T27, ABHD8, BAG5, ARPP21, AKAP7, EID2, FBXL20, TRIP4, PSMD3, SPATA31C1, KIF16B, TIMM17A, SLC9B2, NDUFB5, GLI4, TMEM205, PFKM, APOL5, TSLIG3C, LOC100289143,
RILPL1, CLIP2, FKBP7, MTX1, BCL2L2, CYRIB, VPS28, MOGAT2, PPP3CA-DT, ZMYND19, TRMT10A, HEXB, MEGF8, JOSD1, MRPL17, GAS5, CKAP5, DBF4, ZNF629, PCSK2, LOC441268, GLDC, DTL, OXSM, CALML6,
ARV1, SLC33A2, NKRF, AP1S3, VDAC1, ACSL3, EHD2, SND1-IT1, BIN2, NDUFC1, ABCA7, BAG6, BLVRA, ATP5MF, GPR85, RRAGA, COX5A, DPY19L2P3, CYP26A1, MAP3K14, LOC554206, HOMER1, PTPRN, NR2F6, LPCAT4,
TMEM177, TMEM191C, TWF2, SLIT2, RMND1, GMPR2, SPATA4, MRPL18, STARD5, IL36R, DHX35, ATG16L1, RIPPLY3, LBX1, YTHDF1, KDF1, CAMKK1, RASD2, SUPT7L, CTSC, PTH1R, C12orf42, FAM110A, MISO1, MRPL12,
CHCHD1, PLEKHH2, LINGO2, MRPL22, VIPR1, RPSA, WRAP53, MRFAP1, OSGIN2, FAM90A1, ETS2, ZNF365, CFAP210, QTRT1, STARD10, SACS, CHCHD10, SNHG15, UNC79, MAP3K9, RNF149, INTS3, TRARG1, TAF12, PDZRN3,
RBM48, TUSC2, ANAPC1P1, TMEM200C, MRPL3, SBSPON, LINC00654, TBR1, WWC2, EIPR1, OSBPL7, SYT6, MOCS3, CIAO1, IGSF8, CEP135, RAMAC, TTC9, EI24, FAM168B, SPAG4, MMP23A, RPP25, MYL6B, FRMD3,
ECD, KBTBD11, RAB40AL, ZDHHC5, TMEM107, PRSS36, EFR3A, DKK2, GEMIN7, MCOLN1, NABP2, RBM19, UBL4B, GPX8, TC2N, SLC35D4, TMEM39B, ARCN1, TBC1D30, IMPA1, EDEM1, ATG5, STX6, NUDT6, ATP5PO,
VPS37A, NPY2R, CALHM2, TMEM101, TMEM160, CALML3, RPL32P3, BOLA3, HOOK2, SLC2A6, BTBD2, BORCS6, MARCHF5, ZNF142, PRRT1, PHF1, MRPL14, MIR9-3HG, LOC126170, NAA38, HIVEP1, EGFL6, ARHGEF4, ALKBH2, FSTL1,
DKK1, CAMK1D, TM9SF4, KGD4, TBK1, GABRG2, SPRED2, BBS1, SETBP1, HRCT1, FAR2, MRM1, TMEM132E, EIF1AD, WIPF2, TACC1, MKI67, APOL2, PPP3CA, SRPRA, CHRM1, LRG1, RPS6KA3, RABL2A, KCNJ11,
GLRX, SV2A, DYNLT2B, GJB7, TRPM2, HORMAD1, RBM20, RIMS3, RBP5, GSTO1, TRIM51EP, BTN3A3, TIGAR, LIPI, KIF7, CETN4P, ACTN4, ZNF322, FAM78A, KLF12, TBC1D1, INTS9, MSRB3, ARL2BP, MINDY4,
TSHZ1, UCN, TOMM40, TARS2, STMN3, KRR1, BMS1P20, SOCS2, KAT7, TCL1A, ZNF239, PPARGC1A, ABHD10, THOC7, DAPK3, FOSL2, ZNF140, LMTK2, UXS1, FGF22, OTUD5, ABHD17A, ST13P4, CRMA, EBNA1BP2,
IER3IP1, MRPL4, GOLGA8CP, ATP6V1G1, ACBD6, FAM47E, COMMD7, RARRES1, MAP2K2, MBNL1, FAM124B, AIFM1, RASGEF1A, PSMA1, C18ORF21, SPATA2, ARMCX4, COA1, CTSK, ZNF605, LYPLA1, HNRNPAB, MFHAS1, ERC2-IT1, TCHP,
NTHL1, HILPDA, TAF6, MAGEB2, PPP2R3C, BCAS4, THSD4, ADCK1, IQCB1, ARHGEF2, NBEA, CDR2, RAD54B, TUBG2, CCN2, HTT, PRR20A, TMEM223, RTEL1, YARS2, GABRB2, IQCC, VPS36, SLBP, TVP23A,
KPNA6, RHCG, SLC25A14, ZP3, ARMC9, M1AP, MYC, PIP4P2, MAGEC1, CELSR2, FER1L4, KLC4, CAPN14, EPS15, KCMF1, TTC9C, BMERB1, GOT2, PPP1R3F, PBX1, NTNG1, PRDX3, CCDC30, TTLL12, HAPLN1,
AAAS, LOC100129616, HAPSTR1, RBBP5, KIF27, FBXO28, RBM23, MAK16, PARK7, COPRS, EMX1, LINC00470, CTDNEP1, LOC100294362, FAM217A, ADNP2, NANOS3, ABCB9, GEMIN4, EIF3IP1, AUH, COA6, MEF2A, ZNF490, ABHD17AP4,
PCNX2, NUDT7, CYP4F35P, FBXO44, RSRC1, RBM26, GABRG3, DAPK1, MAP3K10, TMEM138, NDUFV3, PRELP, SLC24A2, TOMM20P4, MATK, COPG1, SLC25A41, LOC284441, EFTUD2, PAH, TIMM17B, PSMD11, B3GALT2, NDUFB11, ZDHHC22,
SNX14, JAG2, METTL26, COX7C, PJVK, HSF1, SF3B5, ATG4D, ZNF584, NPM2, CTSL3P, SCFD1, DHX16, LEPROTL1
